# Hemolytic-Uremic Syndrome

Organism: Homo sapiens
Source: Enrichr library DisGeNET
Set type: genes associated with a disease
Resource: https://www.disgenet.org

Genes (61):
MCHR2, MIR126, STX1A, NQO1, C4BPA, REN, RNR2, NLE1, PLA2G7, C3, SAA1, ZFP36, ALB, IL1B, ST8SIA2, CX3CL1, CFI, CD46, CFHR5, HPLH1, CDA, WT1, NT5C2, STX2, CLU,
HLA-DRB1, IL1A, ACKR3, IL6, GPNMB, DBR1, SH3BP4, CXCR4, SUMF2, CD22, EPO, CCL2, THBD, ABO, TNF, CFHR3, APOC3, IL4R, RN7SL263P, CXCL12, F3, ADAMTS13, APCS, FHL1, LIPG,
MATK, CASP1, CFH, VWF, IL2RA, FGF2, A4GALT, CAPG, CFHR1, SAA@, MMACHC
